Organism: Rattus norvegicus
Source: Alliance of Genome Resources disease annotations
Evidence codes: IEA electronic annotation

Associated genes (1):
- Klc2 (kinesin light chain 2): implicated via orthology, IEA based on KLC2 (Hsa)

Disease: SPOAN syndrome
A neurodegenerative disease characterized by spastic paraplegia, axonal neuropathy, dysarthria, acoustic startle, and congenital optical atrophy and that has material basis in homozygous mutation in the KLC2 gene on chromosome 11q13.2.
Identifier: DOID:0060491
Synonyms: KLC2-RELATED CONDITION; spastic paraplegia, optic atrophy, and neuropathy; spastic paraplegia, optic atrophy, and neuropathy syndrome; spastic paraplegia, optic atropy, and neuropathy; spastic paraplegia, optic atropy, and neuropathy syndrome
Parent terms: is a autosomal recessive disease; is a syndrome; is a motor peripheral neuropathy; is a optic atrophy; is a paraplegia
